# 13-prostaglandin reductase activity (GO:0036132)

Organism: Mus musculus
Source: miEAA, GO Annotations indirect mature

microRNAs (5):
mmu-miR-129-5p mmu-miR-3067-5p mmu-miR-374c-5p mmu-miR-3969 mmu-miR-511-5p
